positive regulation of cardiac muscle cell differentiation
Homo sapiens, Gene Ontology annotations

Any process that activates or increases the frequency, rate or extent of cardiac muscle cell differentiation.

Identifier: GO:2000727
Synonyms: positive regulation of cardiomyocyte differentiation
Parent terms: is a positive regulation of striated muscle cell differentiation; is a positive regulation of cardiocyte differentiation; is a regulation of cardiac muscle cell differentiation
Regulates: positively regulates cardiac muscle cell differentiation
Child terms with annotated genes: positive regulation of cardiac muscle fiber development (1)
Aspect: biological process
Evidence codes: IDA direct assay; IEA electronic annotation; IMP mutant phenotype; ISS sequence or structural similarity

Genes annotated directly (11):
- WNT3A (Wnt family member 3A): acts upstream of, IDA PMID:20559569
- TGFB1 (transforming growth factor beta 1): involved in, IDA PMID:25163461
- ARRB2 (arrestin beta 2): involved in, IEA
- MYOCD (myocardin): involved in, IDA PMID:18451334
- MIR1-1 (microRNA 1-1): involved in, IDA PMID:20081117; IDA (results in development of cardiac muscle cell) PMID:23939491
- MIR499A (microRNA 499a): involved in, IDA PMID:20081117
- MIR204 (microRNA 204): involved in, IMP PMID:22982025
- GSK3B (glycogen synthase kinase 3 beta): involved in, IEA
- EFNB2 (ephrin B2): involved in, IEA; ISS PMID:17336907
- MEF2C (myocyte enhancer factor 2C): involved in, IDA PMID:9857019
- KAT2A (lysine acetyltransferase 2A): involved in, IEA

Further genes annotated to more specific terms (1):
- BMP4 (bone morphogenetic protein 4)
